Organism: Homo sapiens
Source: GenCC gene-disease validity submissions

Genes (1):
- DGUOK (deoxyguanosine kinase): supportive (autosomal recessive, Orphanet) PMID:23043144

Disease: progressive external ophthalmoplegia with mitochondrial DNA deletions, autosomal recessive 4
Identifier: MONDO:0014899
